abnormally irregular spatial pattern of somite
Xenopus laevis, Xenbase phenotype annotations

Abnormal(ly) irregular spatial pattern of somite (Temporary definition).

Identifier: XPO:0115340

Genes whose perturbation gives this phenotype (5):
- myod1.L (myogenic differentiation 1 L homeolog): morpholino injection PMID:22954963
- sh3bgr.L (SH3 domain binding glutamate-rich protein L homeolog): morpholino injection PMID:26116879
- myod1.S (myogenic differentiation 1 S homeolog): morpholino injection PMID:22954963
- sh3bgr.S (SH3 domain binding glutamate-rich protein S homeolog): morpholino injection PMID:26116879
- sdr16c5.L (short chain dehydrogenase/reductase family 16C member 5 L homeolog): morpholino injection PMID:22291023
